# AHDC1 (AT-hook DNA binding motif containing 1)

Organism: Homo sapiens
Source: ChEA3 tissue library, prostate
Content: genes co-expressed with the factor in samples of this tissue

Co-expressed genes (300):
MAP3K6, HSPG2, ARHGEF10L, CNKSR1, ZNF362, PLEKHM2, ESPN, MEGF6, FBLIM1, TRIM62, GLIS1, LDLRAP1, SPSB1, C1orf159, PEX14, PLCH2, MIB2, FAM229A, ZBTB48, ZBTB17, CROCC, NPHP4, HEYL, LURAP1, WNT4,
PLEKHN1, EVA1B, SLC66A1, ECE1, MKNK1, TNFRSF14, SYTL1, MTMR9LP, MAST2, MOV10, RSPO1, SLC35E2A, KAZN, IGSF3, HES4, SCNN1D, INTS11, CC2D1B, WDTC1, MMP23B, RAB42, IFNLR1, CCDC24, ACAP3, KANK4,
FBXO44, PRDM16, MOB3C, TMEM234, GJA4, OXCT2, BMP8A, FAM110D, SKI, SLC25A34, PERM1, MORN1, BCL2L15, DCDC2B, PLK3, SLC5A9, SDC3, FAM167B, CROCCP2, ANKRD65, ST3GAL3, TP73, PHF13, SYPL2, ZBTB40,
AKR7A3, WASF2, TSSK3, MDS2, CHD5, SLFNL1, FOXO6, SLC45A1, CCDC17, HES5, CCDC163, ATXN7L2, CTRC, C1QTNF12, VWA1, SLC30A2, FAAP20, DYNLT4, SYT6, RP11-570L14.1, TEX38, CFAP57, GPR3, ST6GALNAC3, ATAD3B,
KIF17, GABRD, AZIN2, CALML6, ZYG11A, CIROZ, TAFA3, CASP9, RHBG, RNF220, GRIK3, RP4-740C4.5, SPAG17, DIRAS3, CFAP276, GIPC2, PLPPR4, BMP8B, MIIP, RP11-490K7.4, CORT, PPM1J, MAP7D1, UBL4B, GPR157,
RP11-767N6.2, COL24A1, DISP3, IL12RB2, CLCN6, ZSWIM5, EPHB2, FAAHP1, IL22RA1, RP11-680G24.4, FTH1P1, TIE1, PODNL1, IL23R, TNNI3K, ZFP69, HCRTR1, TMEM240, TFAP2E, PLA2G5, CASZ1, CPLANE2, CSMD2, CACHD1, TAL1,
TTC22, SMIM1, EXTL1, PRKCZ, SELENON, TMEM51, TNFRSF4, IAPP, LYPLA2, TBX15, DMBX1, RPS15AP10, SPATA1, RP11-486B10.4, TEKT2, AKR7L, RP11-58A11.2, H6PD, FHL3, RP5-1052I5.2, TMEM39B, IQCC, ARMH1, STPG1, CLCNKA,
CELSR2, ANO7L1, HTR1D, APBA3, AGMAT, KCNA3, SCARF1, CELA2A, BEND5, NPPA, TMIGD3, COL16A1, BEST4, CD164L2, TMCO4, MASP2, RP11-345P4.6, NCMAP, SLC1A7, PTPRU, ADORA3, AMIGO1, HPCA, GPATCH3, GPX7,
KCNA2, FAM43B, S1PR1, PANK4, GPN2, MUL1, SLC2A7, FCN3, TMEM61, ZC3H12A, PHC2, NCKAP5L, ELOCP19, NECAP2, C1orf50, HSPE1P27, GFI1, UBE2FP3, TMEM53, GPR61, AJAP1, AUNIP, ATP13A2, RHCE, RP5-1115A15.2,
HSPE1P10, AP003068.18, RP4-635E18.9, BDKRB1, RP5-1056L3.3, FNDC5, DHDDS, CAPZB, ANGPTL7, ZNF684, TNFRSF8, SLC16A4, SLC6A17, MCOLN2, PAFAH2, UBXN11, SHISAL2A, PPIEL, INPP5B, SYDE2, TRIM45, TAS1R1, ABCA4, TLCD4-RWDD3, RP4-654C18.1,
ZMYND12, OLFML3, CELA2B, MTFR1L, TTLL10, CD101, MICOS10-NBL1, AMDHD1, PRSS40A, ZSCAN20, SLC25A6P3, BSDC1, CA6, IARS2P1, RBP7, ZNF683, HPDL, FPGT-TNNI3K, TAS1R3, RP11-184I16.3, RP4-633I8.3, RP11-201O14.2, MCOLN3, CCDC28B, EXO5,
CFAP144, AKNAD1, OXCT2P1, KLC3, RP11-275F13.3, MFAP2, ANKRD13C-DT, DENND2D, RP11-132G19.3, CARM1LP, RP11-5P18.1, RP1-134O19.3, RP11-404P21.8, DMAP1, TNFRSF25, SPOCD1, CLCN3P1, CYP4Z1, RP11-496H15.2, UNC45B, DRAXIN, MUTYH, ZNF691, CYB561D1, RP11-475E11.9
